Disease: Huntington's disease-like 1
Species: Xenopus tropicalis
Database: Alliance of Genome Resources disease annotations
Description: A prion disease that is characterized by a phenocopy of Huntington disease (unwanted choreatic movements, behavioral and psychiatric disturbances and dementia) that has material basis in autosomal dominant inheritance of 8 extra octapeptide repeats in the prion protein (PRNP) gene on chromosome 20p13.
Identifier: DOID:0090103
Synonyms: early-onset prion disease with prominent psychiatric features; HDL1; HLN1; Huntington disease-like 1; Huntington-Like Neurodegenerative Disorder 1; Huntington-Like Neurodegenerative Disorder, Autosomal Dominant
Parent terms: is a Huntington's disease; is a prion disease
Evidence codes: IEA electronic annotation

Associated genes (1):
- prnp (prion protein): implicated via orthology, IEA based on PRNP (Hsa)
